microRNA set: molecular adaptor activity
Species: Homo sapiens
Database: miEAA, miRPathDB GO Molecular function mature

microRNAs (13):
hsa-miR-149-5p, hsa-miR-4749-5p, hsa-miR-4706, hsa-miR-324-3p, hsa-miR-103a-3p, hsa-miR-5008-5p, hsa-miR-429, hsa-miR-583, hsa-miR-34a-5p, hsa-miR-744-5p, hsa-miR-92a-3p, hsa-miR-218-1-3p, hsa-miR-126-3p
